negative regulation of platelet-derived growth factor receptor-alpha signaling pathway
Homo sapiens, Gene Ontology annotations

Any process that stops, prevents or reduces the frequency, rate or extent of platelet-derived growth factor receptor-alpha signaling pathway.

Identifier: GO:2000584
Synonyms: negative regulation of alphaPDGF receptor signaling pathway; negative regulation of PDGF receptor-alpha signaling pathway; negative regulation of platelet-derived growth factor receptor-alpha signalling pathway
Parent terms: is a negative regulation of platelet-derived growth factor receptor signaling pathway; is a regulation of platelet-derived growth factor receptor-alpha signaling pathway
Regulates: negatively regulates platelet-derived growth factor receptor-alpha signaling pathway
Aspect: biological process
Evidence codes: IEA electronic annotation; ISS sequence or structural similarity

Genes annotated directly (2):
- PHF14 (PHD finger protein 14): involved in, ISS
- ADIPOQ (adiponectin, C1Q and collagen domain containing): involved in, ISS; IEA
